GO term: epicardium morphogenesis
Species: Danio rerio
Database: Gene Ontology annotations
Description: The developmental process by which an epicardium is generated and organized.
Identifier: GO:1905223
Synonyms: heart epicardium morphogenesis; visceral serous pericardium of heart morphogenesis; visceral serous pericardium proper morphogenesis
Parent terms: is a anatomical structure morphogenesis
Aspect: biological process
Evidence codes: IMP mutant phenotype

Genes annotated directly (1):
- alpk2 (alpha kinase 2): acts upstream of or within, IMP PMID:29888752
